microRNA set: neutrophil homeostasis (GO:0001780)
Species: Homo sapiens
Database: miEAA, GO Annotations indirect mature

microRNAs (57):
- hsa-miR-500a-3p
- hsa-miR-452-3p
- hsa-miR-4327
- hsa-miR-5691
- hsa-miR-877-3p
- hsa-miR-211-5p
- hsa-miR-124-3p
- hsa-miR-26a-5p
- hsa-miR-6868-3p
- hsa-miR-5006-3p
- hsa-miR-196a-5p
- hsa-miR-563
- hsa-miR-1248
- hsa-miR-7703
- hsa-miR-330-5p
- hsa-miR-204-5p
- hsa-miR-92a-3p
- hsa-miR-25-3p
- hsa-miR-1237-3p
- hsa-miR-6875-3p
- hsa-miR-221-3p
- hsa-miR-26b-5p
- hsa-miR-374a-5p
- hsa-miR-30a-5p
- hsa-miR-6720-5p
- hsa-miR-766-3p
- hsa-miR-3159
- hsa-miR-30b-5p
- hsa-miR-6805-3p
- hsa-miR-6849-3p
- hsa-miR-380-5p
- hsa-miR-4433b-3p
- hsa-miR-767-5p
- hsa-miR-92b-3p
- hsa-miR-363-3p
- hsa-miR-4793-3p
- hsa-miR-1236-3p
- hsa-miR-508-5p
- hsa-miR-5584-3p
- hsa-miR-215-5p
- hsa-miR-6832-3p
- hsa-miR-32-5p
- hsa-miR-367-3p
- hsa-miR-4778-3p
- hsa-miR-129-5p
- hsa-miR-4755-5p
- hsa-miR-6512-3p
- hsa-miR-34a-3p
- hsa-miR-6165
- hsa-miR-6885-3p
- hsa-miR-6826-3p
- hsa-miR-1289
- hsa-miR-192-5p
- hsa-miR-3940-3p
- hsa-miR-335-5p
- hsa-miR-576-3p
- hsa-miR-623
